Organism: Homo sapiens
Source: ChEA3 tissue library, osteoblast
Content: genes co-expressed with the factor in samples of this tissue

Co-expressed genes (300):
CRKL, PRPF8, CCAR2, CEP85, POLR2B, QRICH1, EDC4, KCTD2, GTF3C1, PHF7, SART3, NDOR1, EXOC7, DCAF1, ADAR, RP11-315D16.2, MVB12B, KBTBD4, ZNF687, RPRD1B, CASKIN2, SH2B2, RP11-872D17.8, GPATCH1, PYGO2,
KDM3B, TRIM27, PLAGL2, ERCC3, PARP16, MKS1, ASXL1, TRIM28, DHX8, SNRNP200, DDX12P, ANKFY1, MED12, TMPRSS5, ZNF317, TNPO2, GTF3C4, IST1, ADD1, NUP98, ILF3, ARHGAP19, SF1, SF3B3, MMS19,
USP19, ZBTB39, ZBTB49, DDX24, ATG16L1, SYCP2L, PRRC2A, USP22, CPSF6, DCAF16, MAT2A, EMX1, NCOA5, NPLOC4, CPSF7, FOXJ3, USP28, ADM5, PTBP1, MED24, NUDT13, XPO7, ZNF174, BAP1, DNM2,
FLII, ZNF142, TBCD, WDR6, TCAP, NAA16, KDM1A, IP6K1, WDR82, SBF1, CAD, ARFGAP2, MSH5-SAPCD1, IPO9, WDR33, TATDN2, TRIM68, ZNF282, BRD9, NAT10, PIP4K2B, PANK4, USP5, UBE2O, PRR22,
TGS1, RNF31, DDX51, TAB1, CABP7, ARHGAP39, NUP205, ZNF629, XPO5, SETDB1, WDR5, NUDCD3, TTLL4, IL9RP3, RRP1B, DDX39B, PRKDC, USP11, HOXB4, NFRKB, INTS9, NMT1, ACTB, CNOT1, CDAN1,
FOXD3, GS1-259H13.13, TBC1D14, SENP1, SMARCD1, FOXO6, CKAP5, PTPN9, RP11-22B23.1, DHX9, CACNG6, NAF1, ZNF212, GNAZ, MEIOB, ZSCAN12, ARL6IP1, ALKBH4, RBM15B, RTEL1, RCC2, STRIP1, SRRT, KAT5, RP11-145E5.5,
FBXL14, BRME1, MGAT5B, POLR2A, KDM5C, ZCCHC18, VWA5B2, STRN4, BCL2L11, TOP2A, CMTR1, ZNF678, SENP3-EIF4A1, FAF2, ANAPC1, TMEM86B, BRPF1, AIRE, FLNB, MAML1, DCAF12, DNAJB12, TICRR, MNX1, ZNF696,
ARHGAP4, POMGNT2, CCNF, FITM1, PTPN23, INTS1, RBBP4, CHD8, NUP214, KRT80, SIN3A, NGFR, ACTG1, HACD3, ROBO4, MTA2, NONO, CTD-2318O12.1, PRRC2B, ZNF740, CCNT1, WDR24, HOXB9, PRX, SMPD4,
MAPK15, SCAP, SMG6, GEMIN5, RP11-383F6.1, PARS2, CLUH, CSAG2, PLCG1, EIF3B, TMEM201, ARHGAP40, RP11-793I11.1, PDE7A, VANGL2, MMP9, TMBIM6, SLC4A11, TP73, SBK2, SMG5, ANAPC2, IGF2, FRS3, HPCAL4,
PFAS, JOSD1, PATZ1, POLE, RP5-860F19.8, C21orf58, CYTH1, CAPRIN1, INTS5, RPRML, HSP90AB1, AMH, HMGXB4, NUP188, UPF1, TOP3A, AMER1, ATXN7L3B, CHRNG, EEF2, BRAT1, GTPBP1, HOXB8, VCP, LRRC14,
RAVER1, ZBED10P, PI4KB, KPNA2, SAP130, ADAM8, NSD2, ZKSCAN4, ACTA1, NELL2, LMTK1, KRABD3, ZNF852, HOXB6, DNAAF3, FANCC, NEMP1, SMARCA4, HS3ST5, REV1, ARHGAP33, TTI1, TEKTIP1, CDC14A, LAD1,
CNOT11, CBFA2T3, CAMKV, RASGRF2, MUSK, CKMT1B, PRRT4, HEATR1, CCDC85C, GID8, SP1, HOXB5, TMCO6, ZNF510, RP11-551L14.8, PPP2R5D, NUP160, FXYD6, PHF13, AHCTF1, ZNF592, MEGF10, RP1-85D24.1, KCNJ4, ZNF496

Transcription factor: NRF1 (nuclear respiratory factor 1)
